HOXB13 (homeobox B13) (part 2 of 5)
Homo sapiens, UniBind robust binding sites

Method: ChIP-seq peaks with a well-placed motif match, within 1000 bases of a transcription start site; from most of the collection's experiments

Genes with a site, most supported first, continued:
AC087588.3, LOC124900322, ENSG00000279875, ZNF641, COX14, AC074032.1, LARP4, TMT1A, ENSG00000289695, AC068987.2, KRT1, SP1, PRR13, ENSG00000257379, CALCOCO1, ENSG00000275589, CBX5, HNRNPA1, ENSG00000289154, PYM1, ERBB3, PA2G4, ZC3H10, TIMELESS, ATP5F1B,
NACA, TSPAN31, GIHCG, TAFA2, AC135895.1, GRIP1, AC020656.2, CAPS2, NAP1L1, ENSG00000289040, ENSG00000139323, POC1B-GALNT4, LOC124903074, BTG1, ENSG00000245904, EEA1, MRPL42, SOCS2, CRADD, LTA4H, CFAP54, ENSG00000258230, WASHC3, GLT8D2, RIC8B,
ENSG00000257545, SART3, ANAPC7, ENSG00000258373, TBX3, AC125603.3, PRKAB1, SIRT4, ANAPC5, ENSG00000286586, PSMD9, ENSG00000256950, AC069503.4, VPS33A, ENSG00000256861, HIP1R, SBNO1-AS1, SBNO1, MIR8072, ENSG00000279087, BRI3BP, MMP17, ENSG00000279113, ZNF84, ZNF84-DT,
PSPC1P1, MPHOSPH8, ENSG00000230022, AL159978.1, RPL21, ENSG00000234772, ENSG00000275294, POMP, ENSG00000289569, KATNAL1, ENSG00000225039, HSPH1, ANKRD26P4, ENSG00000277319, PROSER1, ENSG00000229473, COG3, ENSG00000277752, NEK5, LOC101929657, LINC01074, ENSG00000261553, ENSG00000229287, ERCC5, ENSG00000275502,
ATP11A-AS1, TTC5, AL356019.1, ACIN1, DCAF11, NRL, CIDEB, LTB4R2, SDR39U1, ENSG00000258744, SPTSSA, ENSG00000279434, TRAPPC6B, PNN, KLHL28, TOGARAM1, LOC100422641, RPL32P29, KLHDC2, SAV1, ENSG00000289866, RTRAF, KTN1, LINC00520, DHRS7,
AL161756.1, RN7SL108P, ENSG00000242293, ADAM21, SYNJ2BP, SYNJ2BP-COX16, RGS6, RBM25, ACOT2, PTGR2, ENSG00000258653, BATF, CIPC, ENSG00000259164, SNORA79, HISLA, TDP1, RPS6KA5, CATSPERB, GOLGA5, MIR3173, BDKRB1, PPP2R5C, AL132712.1, IGHV3-42,
IGHVIII-47-1, ENSG00000254134, NIPA2, LOC124900356, CHRM5, SLC12A6, ENSG00000259380, TSLIG3B, KNSTRN, IVD, GCHFR, LOC105370791, EHD4, PLA2G4E-AS1, SNAP23, ENSG00000259595, ENSG00000259354, SNORA41B, SPPL2A, RPL32P30, AP4E1, ENSG00000273674, DMXL2, TMOD3, ENSG00000259301,
RSL24D1, CCPG1, PIERCE2, NEDD4, ENSG00000289571, PCLAF, ENSG00000259316, PIF1, PDCD7, CALML4, THAP10, LRRC49, BBS4, HIGD2B, CSK, MIR4513, COX5A, ENSG00000260165, RCN2, PEAK1, HMG20A, IDH3A, ST20-MTHFS, ENSG00000288604, ZFAND6,
AC087761.1, ABHD17C, AC023302.1, MESD, SNHG21, AC105339.6, WHAMM, ENSG00000259317, RNU7-195P, POLG, POLG-DT, ARPIN, ARPIN-AP3S2, RN7SL346P, FURIN, VPS33B, VPS33B-DT, AC068831.6, ENSG00000284946, FAM174B, ENSG00000287328, NR2F2, NR2F2-AS1, ARRDC4, OR4F28P,
JPT2, TRAF7, SNORD60, SNHG19, ENSG00000281010, MLST8, E4F1, KCTD5, ENSG00000279901, EIF1P4, LINC00921, ENSG00000290183, ENSG00000241932, AC010401.2, CEP20, AC099518.6, CCP110, ENSG00000275908, UQCRC2, AC092119.2, POLR3E, PALB2, DCTN5, LCMT1, LCMT1-AS1,
SPNS1, ENSG00000261067, ALDOA, AC093512.1, TBC1D10B, DCTPP1, SEPHS2, ZNF764, ZNF689, ENSG00000289491, FBRS, LINC02168, ARL2BP, AC009090.3, SETD6, ENSG00000289004, AC020978.5, COG4, SF3B3, RNU7-71P, RFWD3, TMPOP2, CFDP1, AC009163.7, MON1B,
MAF, ATMIN, ENSG00000260213, GCSH, ENSG00000260643, ENSG00000284512, DPH1, MIR212, ENSG00000279340, RAP1GAP2-AS1, ASPA, CTNS, RN7SL774P, PFN1, DHX33, ENSG00000262099, TMEM88, AC129492.2, ENSG00000288993, FLCN, ENSG00000264187, ALKBH5, USP22, MYO18A, SSH2,
EFCAB5, ATAD5, AC005549.1, AC243571.2, DDX52, RPL23, SNORA21, PSMD3, ATP6V0A1, LINC00910, LINC02594, NMT1, DCAKD, HOXB6, HOXB7, PHOSPHO1, KAT7, H1-9P, LUC7L3, MBTD1, AC106858.1, RAD51C, TEX14, IGBP1C, AC018628.2,
STRADA, CEP95, ENSG00000289877, KPNA2, MRPL58, NT5C, ENSG00000279035, JPT1, NUP85, TMEM94, ST6GALNAC1, MXRA7, TK1, AFMID, TIMP2, CANT1, C1QTNF1, AC100791.2, GAA, ENSG00000289764, TEPSIN, NDUFAF8, ENSG00000279692, AC145207.2, SIRT7,
LINC01925, YES1, ENSG00000177337, RPL6P27, AP005210.2, AP005210.1, ENSG00000267162, ENSG00000267032, AC011731.1, RIOK3, TTR, DSG2-AS1, MAPRE2, ZSCAN30, ZNF271P, AC011815.1, SLC39A6, ENSG00000288917, SYT4, ENSG00000267097, ATP5F1A, AC100778.1, AC100778.4, NARS1, ATP8B1-AS1,
AC105105.4, PMAIP1, PIGN, PHLPP1, KDSR, KDSR-DT, AC068112.1, ENSG00000263958, ENSG00000289131, TPGS1, ENSG00000266933, MED16, RNU6-9, CIRBP, CIRBP-AS1, PLK5, AC027307.1, ENSG00000288906, MFSD12, AC005786.2, HDGFL2, AC011498.1, DPP9, PLIN3, DUS3L,
LDLR, ZNF563, DHPS, ENSG00000285589, C19orf53, AC008686.1, ASF1B, ADGRL1-AS1, TECR, DNAJB1, MIR639, ENSG00000256210, OR7A5, HACL2, TPM4, AC008764.5, DDA1, GTPBP3, ENSG00000279300, ZNF43, ZNF726, AC092279.1, AC008738.1, UBA2, LINC02965,
ENSG00000280023, ZNF146, ZNF565, ZNF461, LINC01535, ZNF793, ZNF793-AS1, ZNF781, ACTN4, MIR4530, PLEKHG2, DLL3, EID2, ZNF575, ZNF233, APOC1P1, RELB, TRAPPC6A, BLOC1S3, SYMPK, IGFL4, DACT3, DACT3-AS1, SLC1A5, BCL2L12,
IRF3, PRMT1, FUZ, LOC124904802, ZNF473CR, ZNF473-AS1, ZNF350, ZNF614, PPP2R1A, ZNF880, ZNF415, PRPF31, TFPT, DNAAF3, LOC124904795, PTPRH, ZNF784, ZNF444, ZIM2-AS1, USP29, ZNF772, ENSG00000268163, ENSG00000268266, ZNF419, ENSG00000268107,
ZNF586, ZNF552, ZNF587B, ZNF418, RPS5, MIR4754, ZNF132, ENSG00000269473, LOC105373352, AC108488.1, PIK3CDP1, RRM2, NBAS, AC010745.4, PUM2, UBXN2A, ENSG00000232963, ADCY3, SELENOI, LINC00486, ENSG00000213594, HNRNPA1P57, MTA3, PNPT1, VPS54,
AFTPH, ENSG00000260101, MCEE, MPHOSPH10, DGUOK, DCTN1, RPS24P6, NEURL3, MGAT4A, TSGA10, AC018690.1, CHST10, RNF149, MIR5696, LINC01102, MRPS9, LINC02946, LIMS1-AS1, BUB1, LOC105373554, POLR1B, RNU6-744P, MIR4782, DBI, C2orf76,
RNU4ATAC, NIFK, ERCC3, AC068282.1, SAP130, UGGT1, ENSG00000289982, VMA22, IMP4, FAM168B, RPL17P13, KCNJ3, AC061961.1, PKP4-AS1, AC009961.1, TBR1, DPP4, RN7SKP152, DCAF17, HAT1, ENSG00000232555, NFE2L2, AC079305.1, PJVK, ENSG00000213126,
NUP35, ASNSD1, ASDURF, ENSG00000286165, NEMP2, NEMP2-DT, ENSG00000280083, PCGEM1, ENSG00000230482, SF3B1, COQ10B, NDUFB3, HYCC2, ALS2, ENSG00000227946, CMKLR2, CCNYL1, PLEKHM3, AC006994.2, LOC100420775, MREG, CFAP65, DNAJB2, DNPEP-AS1, GMPPA,
AC053503.5, AC011233.2, ENSG00000233868, RHBDD1, ENSG00000290086, SCYGR5, ENSG00000237039, USP40, ACKR3, RAB17, SNRPB, CDC25B, CENPB, SHLD1, SNAP25, SNAP25-AS1, RNU6-228P, RIN2, LINC01431, GINS1, HM13, CDK5RAP1, ENSG00000288878, PROCR, ENSG00000289872,
SCAND1, DSN1, IFT52, Z98752.4, ENSG00000237423, AL161937.1, LINC01275, DPM1, MOCS3, BCAS1, RAB22A, ENSG00000291067, GNAS, ZNF831, ENSG00000289236, RBMX2P1, C21orf91, FDPSP6, NCAM2, AP001442.1, RNU6-123P, NCSTNP1, USP16, AF129075.2, CCT8,
BACH1-IT1, AF015720.1, ENSG00000230212, SIM2, ENSG00000232608, ENSG00000227702, PRDM15, ENSG00000289322, AGPAT3, MCM3AP, YBEY, USP18, ESS2, ZNF280B, LOC124900476, CABIN1, HPS4, CHEK2, LOC102723305, TBC1D10A, SFI1, RN7SL20P, HMGXB4, MB, RBFOX2,
EIF3D, CSNK1E, GTPBP1, PDGFB, ENSG00000182257, ENSG00000241990, TRNT1, SRGAP3, SRGAP3-AS4, FANCD2, VHL, GHRLOS, VGLL4, PPARG, MKRN2, ENSG00000228242, ENSG00000290044, RNU6-1024P, TBC1D5, LOC105376975, THRB, ENSG00000228791, GADL1, DYNC1LI1, CNOT10,
MOBP, VIPR1, KRABD1-AS1, KRABD1, TCAIM, AC104187.1, ZNF852, KIAA1143, KIF15, SACM1L, ENSG00000230530, LRRC2, DHX30, ENSG00000285416, RHOA, TCTA, ENSG00000290318, RPL29, SNORD19, ENSG00000252787, ENSG00000280904, CHDH, IL17RB, ENSG00000240777, ENSG00000174840,
AC092418.2, SLMAP, AC135507.1, FAM107A, PRICKLE2, LINC00870, RNU2-28P, CGGBP1, ZNF654, LOC128031834, NSUN3, DHFR2, LOC105373999, CLDND1, CLDND1-AS1, NXPE3, ENSG00000241754, RNU6ATAC15P, MIR567, ZDHHC23, ZBTB20, CFAP91, ENSG00000285585, LRRC58, BTNL12P,
STXBP5L, POLQ, SLC15A2, MYLK, ENSG00000288806, CCDC14, TPRA1, ACAD9-DT, CPNE4, SRPRB, AMOTL2, MSL2, NCK1, NCK1-DT, AC016252.1, DBR1, CLSTN2, U2SURP, AC107021.2, AGTR1, CP, TM4SF1-AS1, ANKUB1, PFN2, AC104472.1,
GMPS, KCNAB1, SSR3, ENSG00000240875, LINC02029, VEPH1, TNIK, LOC102724479, ECT2, SPATA16, NLGN1, ANAPC15P2, ENSG00000226779, LOC124900562, KCNMB2, DNAJC19, SOX2-OT, LIPH, LINC02026, ATP13A3, APOD, TFRC, EVC, EVC2, JAKMIP1,
C4orf50, JAKMIP1-DT, RAB28, ARAP2, ARAP2-AS1, TLR1, ENSG00000271278, LINC02265, ENSG00000249216, AC096586.2, GNPDA2, NFXL1, TXK, SLAIN2, FIP1L1, ENSG00000282278, AASDH, ENSG00000269921, AC096588.1, MIR1269A, TMPRSS11D, TMPRSS11F, ENSG00000251284, ENSG00000215110, G3BP2,
CXCL13, RASGEF1B, SEC31A, HELQ, MRPS18C, MIR5705, NUDT9, AC097478.2, AC097478.3, RN7SKP248, AC004054.1, GRID2, ENSG00000248511, BMPR1B, MIR8066, BANK1, ENSG00000248740, AC004069.1, ZGRF1, LARP7, ANK2, ENSG00000196656, RNU6-948P, EXOSC9, BBS12,
ENSG00000224786, ENSG00000289243, SLC7A11, ELF2, ENSG00000290022, SCOC, ENSG00000196951, TBC1D9, ENSG00000273472, MIR4453HG, MIR4453, AC093599.1, GASK1B, TMEM144, MIR578, AADAT, HMGB2, ENSG00000288728, ASB5, CDKN2AIP, CENPU, UFSP2, CFAP96, CCDC110, ENSG00000249679,
F11, AC109517.1, ENSG00000285689, ENSG00000280251, MARCHF6, ENSG00000286970, RETREG1-AS1, RPL36AP21, RN7SL58P, ENSG00000249359, AC034223.1, SLC45A2, AMACR, ENSG00000289791, RAI14, LIFR, LIFR-AS1, MIR3650, ENSG00000250629, DEPDC1B, ENSG00000287434, AC093248.1, MRPS27, ANKRA2, UTP15,
NSA2, GFM2, SNORA47, ZCCHC9, CKMT2-AS1, COX7C, CETN3, CETN3-AS1, ARRDC3, NR2F1, RNU6-308P, LIX1, RIOK2, AC008883.3, ENSG00000286882, ENSG00000288965, NREP, AC018752.1, DTWD2, LOX, ZNF474-AS1, GRAMD2B, C5orf63, ENSG00000279446, ZCCHC10,
ENSG00000287054, ENSG00000250244, CATSPER3, SMAD5, AC106791.2, ENSG00000287067, NME5, SIL1, ENSG00000280987, UBE2D2, AC008438.2, EIF4EBP3, APBB3, SLC35A4, ZMAT2, VTRNA1-3, PCDHB10, DIAPH1, ENSG00000228737, LARS1, RBM27, GRPEL2, ENSG00000285736, RBM22, DCTN4,
LOC100420127, CLMAT3, ATOX1, G3BP1, LOC100652758, ENSG00000249738, AC008703.1, PWWP2A, SLU7, LOC102546299, ENSG00000253978, PANK3, SPDL1, ENSG00000289731, LMAN2, ENSG00000274813, MAML1, ZFP62, TRIM41, AL138831.2, ENSG00000288904, ENSG00000260239, AL157373.2, ENSG00000218976, SOX4,
LOC105374971, KIAA0319, SLC17A1, TRIM38, H2AC7, ENSG00000282988, H3C9P, BTN3A3, HMGN4, LINC00240, ENSG00000287966, ZNF204P, AL021918.3, OR2W2P, AL358933.1, ZSCAN16-AS1, ZKSCAN3, GTF2H4, ENSG00000288473, FANCE, RPL10A, SRSF3, ENSG00000219273, ENSG00000231150, ENSG00000237947,
TOMM6, MRPS10, ATP6V0CP3, RPL7L1, ENPP4, AL035701.1, RNU7-65P, ELOVL5, AL034374.1, GCLC, ZNF451, ADGRB3, PHIP, AL356776.2, LCA5, AL391840.3, SH3BGRL2, RPL35AP18, PNRC1, ENSG00000233797, PDSS2, SNX3, LINC00222, Z95118.2, WASF1,
CDC40, CDK19, REV3L, TRAF3IP2-AS1, LINC02518, TRMT11, BMPR1AP1, RPL21P67, AL513524.1, HBS1L, MAP7, NHSL1, PEX3, ADAT2, RNA5SP221, SF3B5, SHPRH, LOC645967, LRP11, LOC124901527, DCPH1, RMND1, MAP3K4-AS1, ENSG00000289838, PHF10,
AL731684.1, CYP2W1, ELFN1-AS1, LOC107986760, FBXL18, ETV1, NUP42, ENSG00000234800, RPS17P13, STARD3NL, FASTKD4, ZPBP, ENSG00000287521, ZNF713, ZNF273, LINC03006, CCT6A2P, LINC00174, TMEM248, BUD23, DNAJC30, RCC1L, AC003988.1, LOC101927269, TP53TG1,
ENSG00000273623, ENSG00000276185, AC003991.1, ENSG00000105793, ENSG00000280440, GATAD1, TMBIM7P, GNGT1, SEM1, PDAP1, ZNF789, TAF6, CNPY4, PLOD3, ZNHIT1, SH2B2, PRKRIP1, LHFPL3, ENSG00000242154, NAMPT, HBP1, AC004946.1, ING3, FAM3C, ENSG00000213310,
FEZF1-AS1, IQUB, LINC03012, AC018635.2, KLHDC10, LINC-PINT, RNF14P4, LOC124900235, RPS3AP28, IFT56, LUC7L2, MRPS33, TRBV30, ENSG00000289938, ENSG00000179420, ENSG00000290761, TPK1, PDIA4, REPIN1, ENSG00000289470, ENSG00000289052, CDK5, SLC4A2, AGAP3, PRKAG2,
PAXIP1-DT, LMBR1, DNAJB6, ENSG00000289418, ENSG00000253893, RNU7-55P, AC034111.2, NAT1, PSD3, CSGALNACT1, AC015468.3, ENSG00000287185, CLU, ELP3, LINC00589, GTF2E2, TTI2, SNORD13, EIF4EBP1, DDHD2, AC084024.4, SNORD38D, IKBKB, IKBKB-DT, ENSG00000254131,
THAP1, HGSNAT, UBE2V2, ST18-AS3, ATP6V1H, TCEA1, LYPLA1, SDCBP, AC068389.1, ENSG00000254119, NKAIN3, ARMC1, DNAJC5B, UBE2W, ENSG00000258677, ENSG00000286113, AC062004.1, LOC124902076, AC036214.2, ZBTB10, AC079209.2, ENSG00000254027, ENSG00000280193, E2F5, AC011773.1,
NBN, PIP4P2, OTUD6B, OTUD6B-AS1, VIRMA, VIRMA-DT, INTS8, POP1, ENSG00000253395, ZNF706, LINC02844, ENSG00000253320, AC087620.1, TRPS1, MED30, SAMD12, COLEC10, ENSG00000244642, DERL1, TRIB1, LOC101927657, ENSG00000253438, CCAT2, ST3GAL1, ENSG00000261220,
KCNK9, SHARPIN, MAF1, CDC37L1, CDC37L1-DT, CD274, ENSG00000289185, FREM1, SAMM50P1, DENND4C, ELAVL2, AL161628.1, NOL6, KIF24, NUDT2, ENSG00000232983, PIGO, PIGO-AS1, CCDC107, RMRP, ZBTB5, SHB, MIR4477A, PABIR1, PTAR1,
AL451127.1, RFK, GNA14, RNU6-1035P, AL499602.1, FRMD3, LOC105376127, FAM120AOS, RNU2-46P, ZNF510, TSTD2, NCBP1, PLPPR1, RNA5SP293, CTNNAL1, PTPN3, RNU6-1013P, INIP, POLE3, C9orf43, LINC00474, CNTRL, DAB2IP, MRRF, ZBTB6,
ZBTB26, RABGAP1, ENSG00000286718, HSPA5, HSPA5-DT, AL360268.2, SLC25A25, NAIF1, AL360268.1, SLC27A4, ENDOG, TOR1A, EXOSC2, QRFP, TSC1, GFI1B, MIR548AW, GTF3C5, LOC105376306, QSOX2, ENSG00000279813, AL807752.2, CLCN4, GEMIN8, PIGA,
SH3KBP1, ENSG00000201592, ENSG00000201882, APOO, ENSG00000233403, TAB3, USP11, WDR13, GLOD5, AL591212.1, APEX2, RPS23P8, GJB1, HDAC8, ENSG00000285547, CHIC1, MAP2K4P1, UPRT, RNF128, CUL4B, MCTS1, ZDHHC9, AIFM1, AL139234.1, GPR101,
ENSG00000224069, RBMY2JP, ENSG00000239893, KDM5D, KDM5D-DT, EIF1AY, TTTY10, ATAD3B, CDK11A, ENSG00000227775, TMEM52, AL008733.1, ENSG00000287828, ACOT7, AL031848.2, RNU1-8P, PARK7, LINC02606, ENSG00000271264, LZIC, NMNAT1, AL357140.2, KIF1B, TARDBP, SRM,
ENSG00000230337, MTOR, MAD2L2, DHRS3, ENSG00000288927, ENSG00000289380, ENSG00000237301, DDI2, CPLANE2, SZRD1, RPL22P3, NECAP2, RNU1-1, AL137802.2, MST1L, ENSG00000290851, RNU1-2, RCC2, ENSG00000290096, LINC01654, ALDH4A1, MRTO4, EMC1, AL139254.3, PINK1,
MIR6084, SH2D5, AL663074.1, EIF4G3, USP48, HSPG2, RNU6-776P, RN7SL186P, ENSG00000234397, KDM1A, TEX46, LUZP1, ZNF436, PITHD1, FUCA1, H3P1, PNRC2, STPG1, ENSG00000288982, RCAN3, SRRM1, ENSG00000284657, STMN1, PDIK1L, DHDDS,
HMGN2, ENSG00000224129, RPS6KA1, LOC124904769, SLC9A1, MAP3K6, AL353622.2, MED18, PHACTR4, SNHG12, SNORA16A, ENSG00000289291, SRSF4, MATN1-AS1, RNU6-40P, AL354919.1, ENSG00000229259, ENSG00000254553, ZBTB8B, YARS1, AZIN2, AL513327.3, PHC2, LOC100422287, ZMYM1,
SFPQ, CLSPN, AGO3, AL139286.2, LSM10, MEAF6, LINC02811, ENSG00000228477, ZFP69B, ZFP69B-DT, CITED4, AC119677.1, YBX1, ENSG00000285728, ERMAP, SVBP, ENSG00000288955, C1orf210, TIE1, HYI, HYI-AS1, IPO13, ENSG00000288573, RNU5D-1, RPS8,
SNORD46, AL592166.1, SNORD55, SNORD38A, SNORD38B, PRDX1, ENSG00000232467, ELAVL4, FAF1, CDKN2C, ENSG00000290102, RNF11, LINC01562, TXNDC12, BTF3L4, AL513218.2, AL591167.1, SCP2, TMEM59, LINC01755, ENSG00000237352, NFIA, TM2D1, USP1, DOCK7,
DOCK7-DT, ROR1, AK4, LEPR, LEPROT, ENSG00000289394, DEPDC1-AS1, SRSF11, AL353771.1, ZRANB2, GDI2P2, ENSG00000230863, RABGGTB, SNORD45C, NEXN-AS1, AC103591.3, ADGRL2, SAMD13, RPF1, CTBS, DDAH1, ODF2L, PKN2-AS1, PKN2, GBP1,
ENSG00000287406, EVI5, TMED5, CCDC18, ENSG00000224093, AL049796.1, ARHGAP29-AS1, TLCD4-RWDD3, LINC02790, PLPPR5, PALMD, FRRS1, AGL, DPH5, ENSG00000225938, GPSM2, ELAPOR1, CFAP276, GNAI3, ENSG00000290117, GSTM3, RBM15, RBM15-AS1, LRIF1, AL360270.3,
DDX20, LOC101928718, ST7L, MOV10, LRIG2, LRIG2-DT, RSBN1, AL137856.1, BCAS2, CSDE1, SLC22A15, RNVU1-4, SRGAP2C, RUMY2, ENSG00000290121, RNVU1-2A, LIX1L-AS1, RBM8A, ENSG00000280778, ENSG00000289565, ENSG00000287978, PRKAB2, ENSG00000180867, AC242426.2, CHD1L,
RNVU1-22, RNVU1-3, ENSG00000206828, LINC00869, H2AC21, VPS45, ENSG00000285184, APH1A, C1orf54, FALEC, GOLPH3L, SETDB1, C1orf56, LYSMD1, ENSG00000163156, PIP5K1A, ZNF687, ZNF687-AS1, RFX5, RFX5-AS1, MRPL9, OAZ3, THEM4, CCDST, KPRP,
CHTOP, ENSG00000271853, AL162258.2, GATAD2B, LOC101928059, HAX1, EFNA4, EFNA4-EFNA3, SLC50A1, MSTO1, SLC25A44, TSACC, CCT3, HDGF, AL138899.1, ENSG00000290105, KLHDC9, ENSG00000289141, RGS4, NUF2, RGS5, LOC127814295, PBX1, ALDH9A1, ENSG00000215838,
TMCO1, ENSG00000224358, ENSG00000234142, RPS17P6, BLZF1, NME7, SELL, FIRRM, METTL18, RN7SL333P, LOC646804, AL021026.1, METTL13, TNFSF18, RNA5SP67, RPS26P12, AL136114.1, RALGPS2, ENSG00000273062, SNORA63, ABL2, TOR1AIP2, CEP350, AL353708.1, XPR1,
STX6, IER5, ENSG00000289589, RNASEL, ENSG00000227181, LAMC2, AL391645.1, SCARNA18B, B3GALT2, ZBTB41, ENSG00000290127, LHX9, KDM5B, ACTG1P25, ENSG00000291234, ATP2B4, ENSG00000236035, LOC124900453, TMCC2, SLC60A1, NUCKS1, AVPR1B, AVPR1B-DT, RUMY1, SRGAP2,
CD46, ENSG00000231648, HHAT, ENSG00000235182, PTPN14, KCNK2, RAB3GAP2, ENSG00000221571, LOC124900455, CNIH4, SDE2, ENSG00000289341, LIN9, PARP1, ZNF678, AL162595.2, CCSAP, GNPAT, FSAF1, LOC105373170, LINC00184, ARID4B, GGPS1, LYST, MIR4428,
FMN2, ADH5P3, LOC100506929, RGS7, AKT3, LINC02774, ENSG00000289055, ZBTB18, ADSS2, BX323046.2, SCCPDH, ENSG00000235386, ENSG00000290683, OR13G1, OR2T1, AL731533.1, TASOR2, RNU6-535P, TAF3, GATA3-AS1, ENSG00000289920, CDC123, NUDT5, AL731559.1, PHYH,
PRPF18, ENSG00000235410, STAM, STAM-DT, ENSG00000235020, NEBL, AL358780.1, ENSG00000279631, COMMD3, COMMD3-BMI1, C10orf67, ENSG00000223928, AL356113.1, RNU6-490P, MASTL, YME1L1, LINC02652, ENSG00000232624, SVIL-AS1, LOC105376473, AL590068.1, ENSG00000289412, KIF5B, CCDC7, ENSG00000286409,
ENSG00000288987, ENSG00000283000, CREM, AL590730.1, LINC00993, ZNF248, ENSG00000236514, ZNF25, ZNF25-DT, ZNF37A, ENSG00000283930, ZNF37BP, ENSG00000230425, CSGALNACT2, CSGALNACT2-DT, ZNF22-AS1, ZNF22, ENSG00000290529, ZFAND4, MSMB, ERCC6, PHYHIPL, ENSG00000289834, RTKN2, ENSG00000270421,
ENSG00000237141, RUFY2, ENSG00000232734, TYSND1, DNAJB12, P4HA1, ANXA7, NDST2, ENSG00000272916, AL596247.1, ENSG00000226253, SAMD8, ZNF503, ZNF503-AS2, AC010997.3, LRMDA, RN7SL518P, MAT1A, RNU1-65P, ENSG00000228055, ANKRD22, ACTA2-AS1, ACTA2, FAS, ENSG00000275693,
AL157394.3, LOC124902477, IFIT5, KIF20B, AL157400.3, RPP30, PPP1R3C, LGI1, ENSG00000280485, TBC1D12, ENTPD1-AS1, CCNJ, TLL2, RNA5SP324, R3HCC1L, HPSE2, GOT1, GOT1-DT, SLC25A28, ENSG00000260475, DNMBP, ERLIN1, CWF19L1, BTRC, PPRC1,
PSD, FBXL15, BORCS7, ENSG00000270316, AL358790.1, TAF5, SFR1, CFAP58, CFAP58-DT, SMC3, SHOC2, BBIP1, ADRA2A, GPAM, LOC103344931, CASP7, ENSG00000288933, NHLRC2, DCLRE1A, ENSG00000230165, SNORA19, EIF3A, ENSG00000289126, GRK5, TIAL1,
ATE1, AC063960.2, AL160290.1, AL162274.1, LRRC27, RIC8A, MIR6743, LOC124906938, IRF7, TOLLIP, ENSG00000230980, IGF2, AC132217.2, CD81, LOC105376520, PHLDA2, MMP26, SMPD1, TRIM3, TAF10, ZNF214, NLRP14, PPFIBP2, RIC3, RNF141,
IRAG1-AS1, CTR9, LINC02752, PARVA, CYP2R1, C11orf58, SAA3P, TSG101, ENSG00000289499, UEVLD, ENSG00000279266, BDNF, KIF18A, METTL15, AC132216.1, AL135934.1, TRIM44, LDLRAD3, LINC01499, LINC02741, ENSG00000255109, AC068205.2, EXT2, LARGE2, AMBRA1,
PSMC3, NUP160, ENSG00000255113, ENSG00000276637, OR5M6P, OR5M1, BTBD18, FAM111B, ENSG00000289635, FAM111A-DT, LOC100422399, AP002358.1, RN7SKP192, MS4A8, BEST1, SCGB2A1, AP003064.1, AP003064.2, GANAB, INTS5, TAF6L, AP001160.2, TMEM179B, STX5, STX5-DT,
PTTG1P2, NRXN2, EHD1, ATG2A, MAJIN, TIGD3, ENSG00000289231, SIPA1, RN7SL309P, FOSL1, SF3B2, KLC2, RAB1B, ENSG00000254762, B4GAT1, B4GAT1-DT, PPP1CA, ALDH3B1, PPP6R3, TPCN2, LINC02953, PPFIA1, LAMTOR1, ANAPC15, FCHSD2,
ARHGEF17, UCP2, AP003717.4, C2CD3, PPME1, P4HA3, MOGAT2, UVRAG, ENSG00000255507, THAP12, GVQW3, EMSY, EMSY-DT, ENSG00000255115, KCTD14, NDUFC2, NDUFC2-KCTD14, ALG8, KCTD21-AS1, MIR4300HG, ENSG00000255311, DLG2, CREBZF, ME3, AP005436.1,
MIR3166, ENSG00000254436, CHORDC1, ENSG00000280367, SMCO4, MED17, PANX1, MIR548L, MRE11, ANKRD49, KDM4D, ENSG00000270689, FAM76B, CEP57, MAML2, ENSG00000270868, RNU6-952P, BIRC3, BIRC2, ENSG00000288833, TMEM123, TMEM123-DT, MMP27, DCUN1D5, AP003173.1,
ALKBH8, SLC35F2, RAB39A, AP003307.1, NPAT, ATM, DDX10, ENSG00000254730, ENSG00000254482, ZC3H12C, RNU6-1107P, AP002755.1, RBM7, C11orf71, ENSG00000255663, ENSG00000256972, AP000465.1, BUD13, BUD13-DT, SIK3, AP000936.1, PAFAH1B2, ENSG00000254678, MPZL2, ENSG00000280032,
ATP5MG, AP001267.1, ENSG00000285827, ARCN1, AP000941.1, CXCR5, HYOU1, VPS11, LOC124902769, H2AX, DPAGT1, ENSG00000289124, USP2-AS1, TRPC6P5, SC5D, SORL1, CRTAM, SCN3B, MSANTD2, MSANTD2-AS1, TMEM218, ENSG00000289631, STT3A, CHEK1, ENSG00000288907,
PATE2, ENSG00000260209, DDX25, PUS3, CDON, TIRAP, TIRAP-AS1, ENSG00000254591, KCNJ1, ENSG00000255369, KCNJ5-AS1, ZBTB44, ENSG00000279711, ENSG00000256948, RNU4ATAC16P, AC004803.1, DCP1B, AC005342.1, ENSG00000256769, LINC02371, FOXM1, RHNO1, AC005865.2, ENSG00000291189, AC005908.2,
TIGAR, ANO2, VAMP1, MRPL51, U47924.3, LRRC23, U47924.2, LPCAT3, ENSG00000279865, FAM66C, RIMKLB, ENSG00000291254, ENSG00000214826, GABARAPL1, ENSG00000255958, MAGOHB, YBX3, TAS2R13, ETV6, BCL2L14, LRP6, RPL23AP66, GPRC5D-AS1, RNA5SP353, PLBD1,
PLBD1-AS1, ERP27, ARHGDIB, RERG, ENSG00000256627, DERA, MGST1, RECQL, GOLT1B, C2CD5, ENSG00000250166, SOX5, KRAS, RNU4-67P, RASSF8, RASSF8-AS1, AC009509.2, MRPS35, ENSG00000256377, DDX11, SINHCAF, LINC02387, DENND5B, DENND5B-AS1, ENSG00000233381,
AMN1, AMN1-AS1, RESF1, ENSG00000255760, AC048344.4, AC023158.2, KIF21A, ABCD2, GXYLT1, YAF2, PUS7L, IRAK4, TWF1, TMEM117, SLC38A1, SLC38A2, AC004241.4, HDAC7, ATP6V1FP2, PFKM, CCDC184, SPATS2, BCDIN3D, CSRNP2, TFCP2,
NR4A1, KRT80, KRT87P, AC121757.1, KRT84, KRT18, KRT8, RARG, ENSG00000277129, SCAT2, MUCL1, BLOC1S1, ENSG00000258311, SUOX, RPL41, MYL6B, CS, ENSG00000257303, APOF, SPRYD4, RBMS2, BAZ2A, HSD17B6, PRIM1, GLI1,
METTL1, EEF1AKMT3, ENSG00000257921, ENSG00000257953, LINC03235, ATP23, RNU6-279P, ENSG00000257865, USP15, MIR6125, MON2, MIRLET7IHG, DPY19L2, KICS2, C12orf56, XPOT, AC135279.4, ENSG00000280320, ENSG00000256083, MIR6074, CAND1, MDM2, CPSF6, YEATS4, FRS2,
MYRFL, ENSG00000279530, LOC124902964, ZFC3H1, THAP2, FAABTP, LINC02882, ATXN7L3B, KCNC2, GLIPR1L2, ENSG00000257497, KRR1, ZDHHC17, AC079030.1, LINC01490, LIN7A, PPFIA2, RLIG1, LUM, CEP83, CEP83-DT, TMCC3, VEZT, FGD6, ENSG00000289510,
NTN4, CCDC38, NEDD1, SLC25A3, ANKS1B, AC078916.1, ACTR6, SCYL2, DEPDC4, NR1H4, ANO4, AC138360.1, SLC5A8, LINC02401, TTC41P, POLR3B, RFX4, AC079385.2, USP30, ATP2A2, ENSG00000289311, VPS29, RAD9B, ENSG00000278993, PPP1CC,
MAPKAPK5, MAPKAPK5-AS1, ENSG00000292259, ENSG00000257624, RPL6, OAS3, DDX54, RITA1, DRC10, TPCN1, LOC124900329, AC026765.2, ENSG00000257407, ENSG00000257683, AC079384.1, LINC00173, ENSG00000290033, PRKAB1-AS1, RPLP0, PXN-AS1, SRSF9, MLEC, KDM2B, ENSG00000256742, LRRC43,
RSRC2, KNTC1, SNRNP35, ATP6V0A2, AC068790.7, NCOR2, LOC124903045, AC135388.1, FZD10, FZD10-AS1, GOLGA3, ZNF891, ZNF10, PSPC1, ENSG00000260131, IFT88, LOC105370103, SAP18, LOC124900339, SKA3, MRPL57, MIPEPP3, LOC101928764, ENSG00000227893, TNFRSF19,
CDK8, ENSG00000247381, CDX2, LINC00427, N4BP2L2, ENSG00000280431, LINC02343, SMAD9, ALG5, SUPT20H, ENSG00000274549, RN7SKP1, UFM1, NHLRC3, SUGT1P3, ELF1, NAA16, VWA8, VWA8-AS1, DGKH, ENSG00000226519, SMIM2-AS1, GTF2F2, ZC3H13, CPB2-AS1,
ESD, ITM2B, RCBTB2, AL157813.1, ENSG00000287599, ENSG00000289900, AL161421.1, ENSG00000235957, CDADC1, ENSG00000288743, CAB39L, SETDB2, ENSG00000276089, ENSG00000285160, CKAP2, CKAP2-DT, TDRD3, AL158038.1, ENSG00000279754, RNY1P5, AL353660.1, RIOK3P1, AL139230.1, COMMD6, UCHL3,
LMO7, ENSG00000223458, SLAIN1, RNA5SP33, AL356413.1, LINC00559, MIR17HG, MIR92A1, MIR20A, MIR18A, MIR19A, MIR19B1, MIR17, GPR180, UGGT2, ENSG00000234267, FARP1, RPL7L1P12, DOCK9, TM9SF2, ENSG00000280734, ENSG00000274605, ENSG00000214051, BIVM, POGLUT2,
BIVM-ERCC5, EFNB2, LOC101927712, ENSG00000290346, ENSG00000273639, ENSG00000290702, ZNF219, TMEM253, SUPT16H, CHD8, METTL3, TRAV5, TRAV6, TRAV40, TRAV41, TRAJ9, TRAJ8, DAD1, OXA1L, OXA1L-DT, HAUS4, MIR4707, AJUBA, ENSG00000258457, NGDN,
TINF2, ENSG00000289979, NFATC4, GZMB, AL161663.2, FOXG1, RNU6-864P, RNU11-5P, AL158058.2, G2E3-AS1, NUBPL, ENSG00000257155, CFL2, SRP54, ENSG00000258704, ENSG00000151327, PRORP, ENSG00000258790, PSMA6, NFKBIA, INSM2, BRMS1L, AL162311.3, LINC00609, MBIP
